Organism: Homo sapiens
Source: Orphanet rare diseases and associated genes

Associated genes (1):
- GHRHR (growth hormone releasing hormone receptor): disease-causing germline mutation(s), PMID:36960394

Disease: Isolated growth hormone deficiency type IV
Identifier: ORPHA:684247
Parent terms: is a Non-acquired isolated growth hormone deficiency
